PD090891
Homo sapiens, Probes & Drugs

Targets (4):
- HTR1A (5-hydroxytryptamine receptor 1A): biochemical pActivity 8.4
- HTR2A (5-hydroxytryptamine receptor 2A): biochemical pActivity 6.9
- DRD3 (dopamine receptor D3): cellular pActivity 8.09
- DRD2 (dopamine receptor D2): biochemical pActivity 7.2
